Relations of Homo sapiens NKTR in curated interaction databases, through Pathway Commons

NKTR interacts with ADARB1 (BioGRID) [PMID 33961781]; APLP2 (IntAct/BioGRID) [PMID 27173435]; ARRB2 (IntAct/BioGRID) [PMID 17620599]; ATG16L1 (BioGRID) [PMID 30196744]; CD2BP2 (BioGRID) [PMID 35271311]; CEP192 (IntAct) [PMID 35709258]; CIT (BioGRID) [PMID 31586073]; CLK2 (IntAct/BioGRID) [PMID 28514442, 33961781]; CPSF6 (BioGRID) [PMID 35271311]; CSNK2A1 (IntAct/BioGRID) [PMID 32707033, 33961781, 36736316]; CSNK2A2 (IntAct/BioGRID) [PMID 26186194, 32707033, 36736316]; CSNK2A3 (BioGRID) [PMID 36736316]; CSNK2B (BioGRID) [PMID 33961781]; DDX23 (BioGRID) [PMID 34079125]; DEUP1 (BioGRID) [PMID 24613305]; DHX8 (BioGRID) [PMID 34079125]; ELAVL1 (BioGRID) [PMID 19322201]; H4C1 (BioGRID) [PMID 30804502]; H4C11 (BioGRID) [PMID 30804502]; H4C12 (BioGRID) [PMID 30804502]; H4C13 (BioGRID) [PMID 30804502]; H4C14 (BioGRID) [PMID 30804502]; H4C15 (BioGRID) [PMID 30804502]; H4C16 (BioGRID) [PMID 30804502]; H4C2 (BioGRID) [PMID 30804502].
NKTR interacts with H4C3 (BioGRID) [PMID 30804502]; H4C4 (BioGRID) [PMID 30804502]; H4C5 (BioGRID) [PMID 30804502]; H4C6 (BioGRID) [PMID 30804502]; H4C8 (BioGRID) [PMID 30804502]; H4C9 (BioGRID) [PMID 30804502]; HMGB1 (IntAct/BioGRID) [PMID 29721183]; HNF4A (BIND) [PMID 14988562]; LLGL2 (IntAct/BioGRID) [PMID 28514442, 33961781]; LUC7L (IntAct/BioGRID) [PMID 26186194, 28514442, 33961781]; MAGEB2 (BioGRID) [PMID 33961781]; MAPK14 (IntAct/BioGRID) [PMID 20936779]; MECP2 (BioGRID) [PMID 33961781]; NKAP (BioGRID) [PMID 33961781]; NKAPD1 (IntAct/BioGRID) [PMID 28514442, 33961781]; NR2C2 (BioGRID) [PMID 30463901]; NUP42 (BioGRID) [PMID 33961781]; NUP43 (BioGRID) [PMID 37689310]; ODF2 (IntAct) [PMID 35709258]; PINK1 (BioGRID) [PMID 31300519]; PNN (IntAct/BioGRID) [PMID 28514442, 33961781]; PRNP (BioGRID) [PMID 36543142]; PRPF19 (BioGRID) [PMID 33961781]; PURG (BioGRID) [PMID 33961781]; RAF1 (BioGRID) [PMID 36244648].
NKTR interacts with RBM39 (BioGRID) [PMID 35271311]; RNASEH1 (BioGRID) [PMID 33961781]; RNF151 (BioGRID) [PMID 33961781]; RNPS1 (BIND/BioGRID/HPRD) [PMID 14729963, 33961781]; RPL13 (BioGRID) [PMID 33961781]; RPL13A (BioGRID) [PMID 33961781]; RPL15 (BioGRID) [PMID 33961781]; RPL17 (BioGRID) [PMID 33961781]; RPL36 (BioGRID) [PMID 33961781]; RPS14 (IntAct/BioGRID) [PMID 28514442, 33961781]; RSL1D1 (IntAct/BioGRID) [PMID 30021884]; SAP18 (BioGRID) [PMID 33961781]; SIRT6 (BioGRID) [PMID 34244565]; SNIP1 (IntAct/BioGRID) [PMID 26186194, 28514442, 30404004, 33961781]; SNRNP40 (BioGRID) [PMID 37689310]; SNRNP70 (BioGRID) [PMID 29802200]; SNRPA (BioGRID) [PMID 35271311]; SNRPB (BioGRID) [PMID 35271311]; SNRPC (BioGRID) [PMID 35271311]; SNRPD2 (BioGRID) [PMID 35271311]; SNRPF (BioGRID) [PMID 35271311]; SRGAP1 (IntAct/BioGRID) [PMID 32203420]; SRGAP3 (IntAct/BioGRID) [PMID 32203420]; SRPK2 (BioGRID) [PMID 33961781]; SRSF4 (BioGRID) [PMID 33961781].
NKTR interacts with SRSF6 (BioGRID) [PMID 33961781]; SRSF7 (BioGRID) [PMID 33961781]; SUPT16H (BioGRID) [PMID 35831314]; TAF1 (BIND) [PMID 12808131]; TRIM25 (BioGRID) [PMID 29117863]; U2AF2 (BioGRID) [PMID 35271311]; WSB2 (IntAct/BioGRID) [PMID 28514442, 33961781]; YWHAG (IntAct/BioGRID) [PMID 28514442, 33961781]; YWHAH (IntAct/BioGRID) [PMID 28514442, 33961781]; ZBTB2 (BioGRID) [PMID 33301849]; ZC3H11A (BioGRID) [PMID 33961781]; ZC3H18 (IntAct/BioGRID) [PMID 28514442, 33961781]; ZCCHC10 (BioGRID) [PMID 33961781]; ZNF263 (IntAct/BioGRID) [PMID 28514442, 33961781]; ZNF284 (BioGRID) [PMID 33961781]; ZNF311 (IntAct/BioGRID) [PMID 28514442, 33961781]; ZNF418 (BioGRID) [PMID 33961781]; ZNF467 (BioGRID) [PMID 33961781]; ZNF543 (BioGRID) [PMID 33961781]; ZNF707 (IntAct/BioGRID) [PMID 26186194, 28514442, 33961781]; ZNF777 (BioGRID) [PMID 33961781]; ZNF786 (IntAct/BioGRID) [PMID 28514442, 33961781]; ZNF816 (IntAct/BioGRID) [PMID 28514442, 33961781]; ZRANB1 (BioGRID) [PMID 33853758, 35944360]; ZRSR2 (IntAct/BioGRID) [PMID 26186194, 28514442, 33961781].